LOU-NH91
Homo sapiens, Harmonizome dataset COSMIC Cell Line Gene CNV Profiles

disease: carcinoma, squamous cell (Cell Line Ontology, CLO_0007376)

Set type: cell line
Association: gene-cell line associations by copy number variation of gene across cell lines
Measurement: copy number variation by microarray

Low copy number (18):
- KIR2DS4 (killer cell immunoglobulin like receptor, two Ig domains and short cytoplasmic tail 4 (gene/pseudogene))
- KIR2DL1 (killer cell immunoglobulin like receptor, two Ig domains and long cytoplasmic tail 1)
- KIR2DL3 (killer cell immunoglobulin like receptor, two Ig domains and long cytoplasmic tail 3)
- KIR2DL4 (killer cell immunoglobulin like receptor, two Ig domains and long cytoplasmic tail 4)
- KIR3DL1 (killer cell immunoglobulin like receptor, three Ig domains and long cytoplasmic tail 1)
- CHEK2P2 (CHEK2 pseudogene 2)
- SNORD27 (small nucleolar RNA, C/D box 27)
- PTPRD (protein tyrosine phosphatase receptor type D)
- HERC2P7 (HERC2 pseudogene 7)
- GOLGA8CP (golgin A8 family member C, pseudogene)
- GOLGA6L6 (golgin A6 family like 6 (gene/pseudogene))
- TPTE (transmembrane phosphatase with tensin homology)
- NBEAP1 (neurobeachin pseudogene 1)
- POTEB (POTE ankyrin domain family member B)
- NF1P2 (neurofibromin 1 pseudogene 2)
- HERC2P3 (HERC2 pseudogene 3)
- OR52N5 (olfactory receptor family 52 subfamily N member 5)
- OR52N1 (olfactory receptor family 52 subfamily N member 1)
